Organism: Homo sapiens
Source: Enrichr library DisGeNET
Set type: genes associated with a disease
Resource: https://www.disgenet.org

Genes (601):
FOXP3 ATG10 IFNGR1 TNFRSF1A TIRAP CORO1A MMP9 DES TENT5A PTPN22 CXCL9 IFNL3 KRIT1 VIM GSTZ1 PRF1 ICAM1 TGFB1 CTSG ZNF436 CISH ZNF629 HACD1 TGFBR1 NLRP11
CLEC7A UGT2B7 CEP290 CEP20 SRPX HLA-A PSMD9 CES1 MIR142 NXF1 ARG1 IL32 SQSTM1 MIR376C SIGLEC1 RABEPK MIR223 STAT1 CD27 CILK1 IL27RA PRL SFTPA2 SMARCAD1 HPSE
RENBP C2CD2 PIK3CG ZNF410 PC ABCG2 IL1A PPIF TXN THEMIS CCL8 STING1 ARHGEF2 CSE1L SLC40A1 ICAM4 DBA2 GCNT2 HLA-DQA1 NT5E FCN2 CD86 CXCL2 CXCR2 CYP2E1
IL12A LTA SLCO1B1 MAS1 POLDIP2 CYP2A6 APCS CCL3L1 SNCA CASP8 MYD88 ERVK-19 GATA3 INTS4 TLR8 IL6 TLR4 GEM SGSM3 IFNA13 MBL2 CD28 MMP14 IL15 TST1
TBK1 EDNRB ELK3 LGALS3 IRF8 TICAM2 WDHD1 WNT5A SLC34A1 CDK15 SIGIRR MYDGF POLA1 CXCR4 SFTPD MYBBP1A ISG15 IL21R SLC14A2-AS1 IL12RB1 IKBKG PBK HLA-DRB5 CTSW GRIK3
TMSB15B MVP CAMKK2 MAPK8 DUT BMS1 TRBV20OR9-2 PRDX5 IL17A DEFB104B MIF IL18R1 NCR1 CALM1 SMAD3 TNF CIB1 BTNL2 IL4 MC3R ZNF569 SDC1 SMR3B CCL4L1 TBC1D1
OPTN MPO RHBDL2 IL3RA IFNG MAPK1 IL2RB CFLAR IRAK3 AHSA1 MIR20B C3 IL1RN CD274 NRSN1 IRGM CD69 LAMC2 IL2 MTOR AIMP2 IL2RA GTF2H5 PPID SLC2A10
MBP NRG3 CYP27B1 SETX IRF6 KLRC4-KLRK1 SPEN IL5 KIR3DL1 GNLY MAGEC2 SOCS1 MMP7 FZD5 BCL2L11 SPP1 NLRP3 SIL1 SORBS1 CD209 IL13RA2 CCL4 IL18 CALM3 HCST
B3GAT1 SOCS3 TLR10 GRIK1 PTPRA MASP2 CPAT1 EBI3 RREB1 MT1A CTSZ FHIT XCL1 NOD2 DUSP5 LAMP1 ATG4C NRG1 GAB2 AKT1 TP53 DEFB4A RHOF BCL2A1 PHB2
SCG2 SIGLEC14 PDE6B UBL5 PGM1 IL17F CARD8 NECTIN1 MIR146A FCGR3B KIDINS220 AGTR2 PSMB8 PSMB9 ARMH1 IL12B MAFK GATA2 SERPINB6 SEMA6A KIR2DL2 PIK3CD LSAMP AHCY SMPD1
IL1B ANXA5 EPHB2 GTF2H1 IL17D PNN RPL17 MCCC1 RPSA CCL2 MAPK14 HAVCR2 ESD HSPE1 IGHV3-75 ASAP1 NOS2 TF GOT1 NLRP12 CYP2B6 TLR9 WNT3 CCN6 IDO1
MBL3P MMP1 CTAA1 SPN MIR144 ENTPD1 SP110 BRCA2 LAG3 PTBP2 SLC9A6 LSM4 RELA NCAM1 CDR3 ABCB1 PIK3CA LTA4H TLR1 CCL3 IL26 IL4R IL23R GPT NTM
RUSF1 CAMKMT PROCR SH2D1A GZMA GFAP HSPA14 IFITM3 CXCL13 NR3C1 CCR5 CYBB ISYNA1 MCL1 HLA-B UBE2V1 FCGR1A ARAFP2 IL23A CDX2 HSP90AA1 IL27 TLR2 GC MEN1
MT1E PEDS1-UBE2V1 P2RX4 RNF34 CRP PRKACG ZNF253 CALM2 LOC105369230 MAP3K14 HSPG2 AGER TMSB15A NFKBIA ISG20 HPGDS GSR NHERF1 CD1A CXCR1 POTEF TSC2 BATF2 RBCK1 LY75
PCNA CREB1 CXCL10 USO1 RIPK3 LAMP3 MIR582 CLEC4E PDCD1LG2 PSMD7 TGFBR2 S100A6 DUSP14 TNFRSF1B RAF1 SFTPA1 CMPK1 HLA-DRB1 HLA-DQB1 CD80 RPE65 LY75-CD302 CAT CD1C TST
MT1JP NDUFAB1 RBM45 PDCD1 F3 KDM5D LOC107984148 PRKN GBP5 GLO1 EBNA1BP2 DYNC2H1 ZNRD2 TOLLIP CRK COLEC11 MT1B BAG6 MIR424 CD1B UGT1A1 PACRG FTO STAT3 IFNA1
RGS12 CHGB TIMP1 HSPA4 VSX1 SDHD CDKN1B GAB1 NAT2 GSTM2 FOXO1 COL4A5 IL12RB2 CCL20 CD40LG MALAT1 AQP4 CFP CYP3A4 SLAMF1 INHA HSPD1 IL17C CHIT1 RPS12
TMED2 PPIG SERPINB9 LNPEP LIN9 RNF19A IFNB1 RNU6-6P CLEC4C MMP3 CEBPB ESX1 SCAR3 PTBP1 IL9 GSTM1 IRF3 IRF1 SPATA2 FCGR2C LTB ATP2C1 AGO2 KLF2 BRCA1
CMPK2 CCL1 GRAP2 TPPP MRC1 LRRC4 LDHC CGAS SEC14L2 SLC11A1 ACE CD9 ANXA1 MIR93 ERVK-11 MXD3 SIT1 GAPDH RAB33A DEFB4B MIR29A SLC14A2 GRB2 GSTT1 MMP2
FASLG SFRP1 TRC-GCA24-1 TMED7-TICAM2 BRD4 ELANE NR1I2 PSME1 RPS4X ICOS LANCL1 GALE ACTB CCL4L2 LCN2 TAP1 PPP1R1A CD52 IFNGR2 ALOX5 C1orf52 ARSB THBD NTRK1 CHP1
GZMB TLR6 CAP1 P2RX7 BCAR1 FFAR4 HLA-C MMP10 DCTN6 NCAPG2 ZNF763 IRGC HPD TMPRSS11D PTP4A3 CSF2 CYP1A2 NKRF KLRK1 FCN3 IL10 CDK16 ST11 CAMP UBE3A
MIR132 LRP1 HP ENPEP TP63 ERVK-9 SPTAN1 DCTN4 ACACA FCGR3A TLK1 IRAK4 EPX FASN PFKM CCL5 KHDRBS1 RIMS2 VPS33B HHAT CD14 MORN2 TST2 MIR196B NPCDR1
KIR2DL1 ESAT IL13 MARCO MIR17 SLC10A1 CXCL8 ACP1 EBPL VDR ABCA4 CD244 FOXO3 PIK3CB C5AR1 DAP BCL2 ERCC2 MIP MTTP IL21 CTNND1 CYP1A1 HSPA1L HLA-DRB3
ICAM3 ELF3 IFI27 GSTT1-AS1 FGFR3 WASF1 XPR1 IL22 FLNB ATP6AP2 PKP3 DEFB104A NUP62 ANO9 TMED7 IL7 NFKB1 PEDS1 MFN2 HMOX1 IFNA17 TNC PRH2 PPBP TSC1
SNHG1

Gene list: Tuberculosis
